Phenotype: decreased immunoglobulin level
Species: Mus musculus
Database: Mouse Genome Informatics, Mammalian Phenotype annotations of single-gene genotypes
Description: less than normal immunoglobulin level
Identifier: MP:0002460
Synonyms: decreased immunoglobulin concentration; hypogammaglobulinemia; reduced immunoglobulin concentration
Parent terms: is a abnormal immunoglobulin level
Child terms with annotated genes: decreased IgG level (246); decreased IgM level (115); decreased IgA level (62); decreased IgD level (17); decreased IgE level (76)

Genes whose perturbation gives this phenotype (61):
- Bcl10 (B cell leukemia/lymphoma 10): Bcl10<tm1Mak>/Bcl10<tm1Mak> PMID:11163238
- Blnk (B cell linker): Blnk<tm1Achn>/Blnk<tm1Achn> PMID:10583957
- Btk (Bruton agammaglobulinemia tyrosine kinase): Btk<tm1Gsv>/Y PMID:14634110
- Card11 (caspase recruitment domain family, member 11): Card11<tm1Litt>/Card11<tm1Litt> PMID:12867038; Card11<tm1Pngr>/Card11<tm1Pngr> PMID:12818158; Card11<unm>/Card11<unm> PMID:12818157; 1 more
- Cd28 (CD28 antigen): Cd28<tm1Mak>/Cd28<tm1Mak> PMID:7688139; Cd28<tm1Jmg>/Cd28<tm1Jmg> PMID:16908623; Cd28<tm1Jmg>/Cd28<tm1Mak> PMID:16908623
- Cd36 (CD36 molecule): Cd36<tm1Mfe>/Cd36<tm1Mfe> PMID:18097024
- Cd4 (CD4 antigen): Cd4<del>/Cd4<del> PMID:9521047
- Cd40 (CD40 antigen): Cd40<tm1Kik>/Cd40<tm1Kik> PMID:7534202
- Cd40lg (CD40 ligand): Cd40lg<tm1Flv>/Cd40lg<tm1Flv> PMID:7882172; Cd40lg<tm1Imx>/Y PMID:7964465
- Cd79a (CD79A antigen (immunoglobulin-associated alpha)): Cd79a<tm2Cgn>/Cd79a<tm2Cgn> PMID:8650582
- Chrna4 (cholinergic receptor, nicotinic, alpha polypeptide 4): Chrna4<tm1Jpc>/Chrna4<tm1Jpc> PMID:15963492
- Chrna7 (cholinergic receptor, nicotinic, alpha polypeptide 7): Chrna7<tm1Bay>/Chrna7<tm1Bay> PMID:15963492
- Chrnb2 (cholinergic receptor nicotinic beta 2 subunit): Chrnb2<tm1Jpc>/Chrnb2<tm1Jpc> PMID:15963492
- Cr2 (complement receptor 2): Cr2<tm1Crr>/Cr2<tm1Crr> PMID:10779753
- Crlf2 (cytokine receptor-like factor 2): Crlf2<tm1Wjl>/Crlf2<tm1Wjl> PMID:16172260
- Cxcl9 (C-X-C motif chemokine ligand 9): Cxcl9<tm1Jmf>/Cxcl9<tm1Jmf> PMID:12133969
- Dbnl (drebrin-like): Dbnl<Gt(betageo)11Byg>/Dbnl<Gt(betageo)11Byg> PMID:16055701
- Dh (dominant hemimelia): Dh/Dh<+> PMID:194980
- Dusp22 (dual specificity phosphatase 22): Dusp22<tm1Tht>/Dusp22<tm1Tht> PMID:24714587
- Foxn1 (forkhead box N1): Foxn1<nu-str>/Foxn1<nu-str>
- Fpr2 (formyl peptide receptor 2): Fpr2<tm1.2Jimw>/Fpr2<tm1.2Jimw> PMID:20200280
- Gon4l (gon-4 like): Gon4l<justy>/Gon4l<justy> PMID:20530203
- Id3 (inhibitor of DNA binding 3): Id3<tm1Zhu>/Id3<tm1Zhu> PMID:10454544
- Ifng (interferon gamma): Ifng<tm1Ts>/Ifng<tm1Ts> PMID:9109438
- Igh (immunoglobulin heavy chain complex): Igh<deltaD>/Igh<+> PMID:15699070; Igh<tm1.1Hws>/Igh<tm1.1Hws> PMID:16272317; Igh<tm1.2Rsky>/Igh<tm1.2Rsky> PMID:17420268; 1 more
- Ighm (immunoglobulin heavy constant mu): Ighm<tm1(Bcl6)Rdf>/? PMID:15894265; Ighm<tm1Cgn>/Ighm<tm1Cgn> PMID:11035071; Ighm<tm2.1Bgmn>/Ighm<tm2.1Bgmn> PMID:15475246
- Il15 (interleukin 15): Il15<tm1Imx>/Il15<tm1Imx> PMID:15845528
- Il17a (interleukin 17A): Il17a<tm1Yiw>/Il17a<tm1Yiw> PMID:12354389
- Il1r1 (interleukin 1 receptor, type I): Il1r1<tm1Roml>/Il1r1<tm1Roml> PMID:12672065
- Il23a (interleukin 23, alpha subunit p19): Il23a<tm1Ngh>/Il23a<tm1Ngh> PMID:14978083
- Il2rg (interleukin 2 receptor, gamma chain): Il2rg<tm1Wjl>/Y PMID:7697543
- Il5ra (interleukin 5 receptor, alpha): Il5ra<tm1Ktk>/Il5ra<tm1Ktk> PMID:8630733
- Il6st (interleukin 6 signal transducer): Il6st<tm1Ard>/Il6st<tm1Ard> PMID:11457894
- Irf4 (interferon regulatory factor 4): Irf4<tm1Mak>/Irf4<tm1Mak> PMID:8999800
- Lig4 (ligase IV, DNA, ATP-dependent): Lig4<tm2.1Fwa>/Lig4<tm2.1Fwa> PMID:20133615
- Lta (lymphotoxin A): Lta/Tnf<tm1Jods>/Lta/Tnf<tm1Jods> PMID:9368616
- Malt1 (MALT1 paracaspase): Malt1<tm1Vmd>/Malt1<tm1Vmd> PMID:14576442
- Map3k14 (mitogen-activated protein kinase kinase kinase 14): Map3k14<tm1Rds>/Map3k14<tm1Rds> PMID:11251123
- Map4k3 (mitogen-activated protein kinase kinase kinase kinase 3): Map4k3<Gt(RRO270)Byg>/Map4k3<Gt(RRO270)Byg> PMID:21983831
- Nfatc1 (nuclear factor of activated T cells, cytoplasmic, calcineurin dependent 1): Nfatc1<tm1Glm>/Nfatc1<tm2Glm> PMID:9462518
- Nfkb1 (nuclear factor of kappa light polypeptide gene enhancer in B cells 1, p105): Nfkb1<tm1Bal>/Nfkb1<tm1Bal> PMID:7834752
- Nfkb2 (nuclear factor of kappa light polypeptide gene enhancer in B cells 2, p49/p100): Nfkb2<Lym1>/Nfkb2<Lym1> PMID:18025196
- Pax5 (paired box 5): Pax5<tm1Mbu>/Pax5<tm1Mbu> PMID:8790871
- Pik3ap1 (phosphoinositide-3-kinase adaptor protein 1): Pik3ap1<tm1Kuro>/Pik3ap1<tm1Kuro> PMID:11877477
- Pik3cd (phosphatidylinositol-4,5-bisphosphate 3-kinase catalytic subunit delta): Pik3cd<tm1.1Bvan>/Pik3cd<tm1.1Bvan> PMID:12130661; Pik3cd<tm1Jni>/Pik3cd<tm1Jni> PMID:12446777
- Pik3cg (phosphatidylinositol-4,5-bisphosphate 3-kinase catalytic subunit gamma): Pik3cg<tm1Dwu>/Pik3cg<tm1Dwu> PMID:10669417
- Polq (polymerase (DNA directed), theta): Polq<tm1Jow>/Polq<tm1Jow> PMID:16172387
- Pou2af1 (POU domain, class 2, associating factor 1): Pou2af1<tm1Rgr>/Pou2af1<tm1Rgr> PMID:8849728; Pou2af1<tm1Pmt>/Pou2af1<tm1Pmt> PMID:17574818
- Pou2f2 (POU domain, class 2, transcription factor 2): Pou2f2<tm1Bal>/Pou2f2<tm1Bal> PMID:14978099; Pou2f2<tm1Lmc>/Pou2f2<tm1Lmc> PMID:14978099
- Prkdc (protein kinase, DNA activated, catalytic polypeptide): Prkdc<scid>/Prkdc<scid> PMID:6823332; Prkdc<scid>/Prkdc<scid> PMID:7995938; Prkdc<scid>/Prkdc<scid> PMID:8806787
- Psmb10 (proteasome (prosome, macropain) subunit, beta type 10): Psmb10<Tub6>/Psmb10<Tub6> PMID:29654304
- Pttg1 (pituitary tumor-transforming gene 1): Pttg1<tm1Sme>/Pttg1<tm1Sme> PMID:11682618
- Rag1 (recombination activating 1): Rag1<tm1Mom>/Rag1<tm1Mom> PMID:16880407; Rag1<tm1Mom>/Rag1<tm1Mom> PMID:14557749
- Sh2d1a (SH2 domain containing 1A): Sh2d1a<tm1Lyin>/Sh2d1a<tm1Lyin> PMID:12966553; Sh2d1a<tm1Lyin>/Y PMID:12966553
- Sh3bp2 (SH3-domain binding protein 2): Sh3bp2<tm1Rtpl>/Sh3bp2<tm1Rtpl> PMID:17283041
- Sharpin (SHANK-associated RH domain interacting protein): Sharpin<cpdm>/Sharpin<cpdm> PMID:10201907
- Tlr1 (toll-like receptor 1): Tlr1<tm1Flv>/Tlr1<tm1Flv> PMID:12091878
- Tlr2 (toll-like receptor 2): Tlr2<tm1Aki>/Tlr2<tm1Aki> PMID:12091878
- Tnf (tumor necrosis factor): Lta/Tnf<tm1Jods>/Lta/Tnf<tm1Jods> PMID:9368616; Tnf<tm2Jods>/Tnf<tm2Jods> PMID:12496444; Tnf<tm1Ljo>/Tnf<tm1Ljo> PMID:12496444
- Tnfsf13b (tumor necrosis factor (ligand) superfamily, member 13b): Tnfsf13b<tm1Msc>/Tnfsf13b<tm1Msc> PMID:11509691; Tnfsf13b<tm1Msc>/Tnfsf13b<+> PMID:11509691
- Zfp574 (zinc finger protein 574): Zfp574<em1Btlr>/Zfp574<em1Btlr> PMID:39047044

Further genes annotated to more specific terms (255):
Adgrg3, Aicda, Akap13, Arhgef1, Arhgef4, Arid3a, Atf3, Atm, Atp11c, Avpr1a, B2m, Bach2, Batf, Bcl3, Bcl6, Birc3, Blm, Bmal1, Bmi1, Bst1, C3ar1, Ccdc171, Ccl28, Ccr10, Ccr4,
Ccr6, Ccr7, Cd180, Cd19, Cd1d1, Cd207, Cd209a, Cd22, Cd274, Cd37, Cd59a, Cd6, Cd74, Cd79b, Cd81, Cd83, Cd84, Cd86, Cdh17, Chi3l1, Ciita, Clec4d, Clec4e, Ctss, Cxcl10,
Cyld, Cyp7b1, Dapp1, Dck, Dclre1c, Dhrs4, Diaph1, Dll1, Dock2, Dock8, Dok1, Dusp4, Ebf1, Ecm1, Elmo1, Ercc6l2, F2rl1, Fas, Fasl, Fcer1g, Fcer2a, Fcgrt, Fcmr, Fli1, Fnip1,
Fyn, Galnt1, Gcnt3, ggld, Ggta1, Gimap1, Gimap5, Glt8d2, Gm40600, Grhl3, H2, H2-Ab1, H2ax, Hax1, Hdac6, Hells, Hmgn5, Hoxc4, Hr, Hrh1, Hrh4, Icos, Icosl, Ifnar2, Ifngr1,
Igh-7, Igh-8, Igh-J, Igha, Ighd, Ighe, Ighg1, Ighg2c, Igll1, Ikzf1, Ikzf3, Il13, Il13ra1, Il17rb, Il1rl1, Il21, Il21r, Il25, Il33, Il4, Il4ra, Il5, Il6, Irf2, Itfg2,
Itgb2, Itpkb, Jak3, Jchain, Klra8, Lair1, Lck, Lilrb4a, Lmbr1l, Lpxn, Ltb, Ltb4r1, Ltbr, Ly86, Lyn, m1Nish, Madcam1, Map3k8, Mark2, Mavs, Mbl1, Metrnl, Mir155, Mlh1, Mmp9,
Msh2, Msh6, Mtmr4, Mtor, Mybl1, Myd88, Nedd4, Nfat5, Nfil3, Nfkbia, Nfkbid, Nhej1, Niban3, Nipal3, Nlrp10, Nod2, Npy1r, Nup98, Parp14, Pdcd1lg2, Pigr, Pitx3, Pla2g10, Plcg2, Pomt1,
Prkcb, Prkcq, Prkd2, Ptgdr2, Ptgs2, Ptpn6, Ptprc, Pvr, Rac2, Rag2, Rasgrp1, Rasgrp3, Rbm4, Rcan1, Rcc1l, Rel, Rela, Retnlb, Rftn1, Rfx5, Rif1, Ripk2, Rnf168, Rnf8, Rorc,
Rragc, Rsad2, Ruvbl2, Rxfp2, Sash3, Sdc1, Sfn, Sh2d3c, Siglec1, Siglecg, Skap2, Slfn2, Smc6, Son, Spib, Spns2, Sppl2a, St6galnac2, Stat6, Stk4, Swap70, Syk, Sytl1, Tarm1, Tcra,
Tcra-J, Tg, Ticam1, Tirap, Tlr7, Tlr8, Tnfaip8l2, Tnfrsf13b, Tnfrsf13c, Tnfrsf1a, Tnfrsf9, Tnfsf13, Tnfsf15, Tradd, Traf3, Traf5, Trip10, Trp53bp1, Tyk2, Ung, Usp12, Vav1, Vav2, Vipr2, Xbp1,
Xrcc6, Zap70, Zeb1, Zfp318, Zfp760
